Gene list: PMC3639270-pone.0061547.s008.xlsx-IV Up 4-Enriched-4 Enriched Up By Ivt At 2-Cell Stage
Species: Homo sapiens
Database: Enrichr library Rummagene signatures
Study: PMC3639270
Set type: gene sets mined from supplementary tables of open-access papers
Resource: https://rummagene.com/

Labelled up (140):
NCAPG, ALDH16A1, ELK1, CLK1, MRPL43, SF3B6, NUDT2, PRMT1, ALG6, KANK3, CNTLN, GMFG, TRIM45, CCDC124, NEK2, PEAK1, HPS5, CHRDL2, COPRS, ACOT8, TTC13, NUDT5, EPHB6, GNG10, USF2,
TSPAN11, PSME2, CEP164, GPR137, B2M, MEF2C, ZNF575, NAF1, ERGIC2, MSANTD3, LOXL3, TP53RK, NFE2L2, NAAA, TRMT112, TERF2, SRSF9, NSRP1, ZBTB10, UROS, SEMA4F, SEC63, RUSC1, CIART, NQO1,
PPP2R5C, RC3H2, RSF1, SFXN4, SPAG5, ABR, PACS1, TMEM42, NRG4, AKIP1, FOXN3, TSPAN4, POLM, RRAGA, CENPC, NEK6, PPP2R5A, EZR, ACLY, ZMYM4, RBM3, PEX16, AURKA, YKT6, CDIP1,
DIABLO, VAMP4, KCNJ8, COMTD1, POLR3H, ATG3, UNC119, FILIP1, KIF23, INTS11, MIIP, MSRA, FLAD1, NT5DC2, ZRANB1, IQCC, TUBB, THOC3, PLOD1, LONP2, RFXAP, PPIA, PLBD2, DNPEP, LIMCH1,
COG8, CCL19, APAF1, PDCD5, AGA, USP4, CSNK1G2, ARHGEF12, SLC27A4, CRISPLD1, RNF167, TMEM87A, CCND2, RNF123, ERCC8, IRF9, VPS29, HNRNPDL, SLC30A7, XTBD1, PTPMT1, RHBDD2, DPY30, PCSK7, COQ5,
YIPF3, MPDZ, ZNF706, ATL2, SLC44A2, NUP50, TRA2A, PRPSAP1, TSLIG3A, PTPRF, EMC6, EEA1, TARBP1, CHPT1, RABGGTB
